Organism: Homo sapiens
Source: Probes & Drugs

Targets (23):
- AKT2 (AKT serine/threonine kinase 2): inhibitor; biochemical pActivity 5.63
- LCK (LCK proto-oncogene, Src family tyrosine kinase): inhibitor; biochemical pActivity 5.87
- CSNK1A1 (casein kinase 1 alpha 1): inhibitor; biochemical pActivity 5.74
- MAPK14 (mitogen-activated protein kinase 14): inhibitor; biochemical pActivity 5.89
- MAPK8 (mitogen-activated protein kinase 8): inhibitor; biochemical pActivity 5.79
- ABCD3 (ATP binding cassette subfamily D member 3): inhibitor; biochemical pActivity 5.92
- MCM5 (minichromosome maintenance complex component 5): inhibitor; biochemical pActivity 5.65
- ATR (ATR checkpoint kinase): inhibitor; biochemical pActivity 6.11
- RIOK2 (RIO kinase 2): inhibitor; biochemical pActivity 5.79
- MAPK11 (mitogen-activated protein kinase 11): inhibitor; biochemical pActivity 5.87
- AKT1 (AKT serine/threonine kinase 1): inhibitor; biochemical pActivity 5.75
- CSNK2A1 (casein kinase 2 alpha 1): inhibitor; biochemical pActivity 5.67
- FYN (FYN proto-oncogene, Src family tyrosine kinase): inhibitor; biochemical pActivity 5.89
- SYK (spleen associated tyrosine kinase): inhibitor; biochemical pActivity 5.64
- ACVR2B (activin A receptor type 2B): inhibitor; biochemical pActivity 5.78
- MAPK10 (mitogen-activated protein kinase 10): inhibitor; biochemical pActivity 5.76
- TGFBR1 (transforming growth factor beta receptor 1): inhibitor; biochemical pActivity 5.66
- ULK3 (unc-51 like kinase 3): inhibitor; biochemical pActivity 5.84
- TEC (tec protein tyrosine kinase): inhibitor; biochemical pActivity 5.88
- PRKDC (protein kinase, DNA-activated, catalytic subunit): inhibitor; biochemical pActivity 5.95
- SLC2A10 (solute carrier family 2 member 10): inhibitor; biochemical pActivity 5.71
- CSNK2A3 (casein kinase 2 alpha 3): inhibitor; biochemical pActivity 5.67
- MTOR (mechanistic target of rapamycin kinase): inhibitor; biochemical pActivity 6.3

Compound: GW679395X
